Organism: Homo sapiens
Source: miEAA, GO Annotations indirect mature

microRNAs (166):
hsa-miR-106a-5p, hsa-miR-106b-5p, hsa-miR-1193, hsa-miR-122b-3p, hsa-miR-1251-5p, hsa-miR-1252-5p, hsa-miR-1253, hsa-miR-1267, hsa-miR-1279, hsa-miR-1287-3p, hsa-miR-129-1-3p, hsa-miR-129-2-3p, hsa-miR-129-5p, hsa-miR-1292-5p, hsa-miR-130a-3p, hsa-miR-130b-3p, hsa-miR-132-3p, hsa-miR-133a-3p, hsa-miR-138-5p, hsa-miR-139-3p, hsa-miR-140-5p, hsa-miR-1468-3p, hsa-miR-151a-5p, hsa-miR-17-5p, hsa-miR-185-3p,
hsa-miR-191-5p, hsa-miR-19a-3p, hsa-miR-19b-3p, hsa-miR-203a-5p, hsa-miR-204-5p, hsa-miR-20a-5p, hsa-miR-20b-5p, hsa-miR-21-3p, hsa-miR-211-5p, hsa-miR-212-3p, hsa-miR-2392, hsa-miR-25-3p, hsa-miR-2681-5p, hsa-miR-299-5p, hsa-miR-301a-3p, hsa-miR-301b-3p, hsa-miR-3065-5p, hsa-miR-30a-5p, hsa-miR-30b-5p, hsa-miR-30c-5p, hsa-miR-30d-5p, hsa-miR-30e-5p, hsa-miR-31-5p, hsa-miR-3127-3p, hsa-miR-3134,
hsa-miR-3158-5p, hsa-miR-3163, hsa-miR-3187-3p, hsa-miR-32-5p, hsa-miR-335-5p, hsa-miR-338-3p, hsa-miR-340-5p, hsa-miR-3529-3p, hsa-miR-3613-3p, hsa-miR-3616-5p, hsa-miR-3618, hsa-miR-3622b-5p, hsa-miR-363-3p, hsa-miR-3658, hsa-miR-3662, hsa-miR-3666, hsa-miR-367-3p, hsa-miR-369-3p, hsa-miR-4276, hsa-miR-4278, hsa-miR-4279, hsa-miR-4295, hsa-miR-4307, hsa-miR-4315, hsa-miR-432-3p,
hsa-miR-4428, hsa-miR-4434, hsa-miR-4435, hsa-miR-4470, hsa-miR-4475, hsa-miR-4516, hsa-miR-4531, hsa-miR-454-3p, hsa-miR-4656, hsa-miR-4659a-5p, hsa-miR-4659b-5p, hsa-miR-4687-5p, hsa-miR-4688, hsa-miR-4701-5p, hsa-miR-4720-5p, hsa-miR-4776-3p, hsa-miR-4790-5p, hsa-miR-4795-5p, hsa-miR-4799-3p, hsa-miR-4802-3p, hsa-miR-489-3p, hsa-miR-5190, hsa-miR-519a-3p, hsa-miR-519b-3p, hsa-miR-519c-3p,
hsa-miR-519d-3p, hsa-miR-526b-3p, hsa-miR-539-5p, hsa-miR-548a-3p, hsa-miR-548ac, hsa-miR-548ae-3p, hsa-miR-548ah-3p, hsa-miR-548aj-3p, hsa-miR-548aj-5p, hsa-miR-548am-3p, hsa-miR-548aq-3p, hsa-miR-548ar-3p, hsa-miR-548aw, hsa-miR-548az-3p, hsa-miR-548az-5p, hsa-miR-548bb-3p, hsa-miR-548c-3p, hsa-miR-548d-3p, hsa-miR-548e-3p, hsa-miR-548f-3p, hsa-miR-548f-5p, hsa-miR-548g-5p, hsa-miR-548h-3p, hsa-miR-548j-3p, hsa-miR-548s,
hsa-miR-548t-5p, hsa-miR-548x-3p, hsa-miR-548x-5p, hsa-miR-548z, hsa-miR-555, hsa-miR-5571-5p, hsa-miR-5582-3p, hsa-miR-5588-5p, hsa-miR-5590-5p, hsa-miR-561-3p, hsa-miR-5684, hsa-miR-5703, hsa-miR-573, hsa-miR-576-3p, hsa-miR-588, hsa-miR-596, hsa-miR-602, hsa-miR-6082, hsa-miR-6085, hsa-miR-618, hsa-miR-6740-5p, hsa-miR-6743-5p, hsa-miR-6749-3p, hsa-miR-6756-3p, hsa-miR-6779-3p,
hsa-miR-6789-5p, hsa-miR-6813-5p, hsa-miR-6824-5p, hsa-miR-6832-3p, hsa-miR-6853-5p, hsa-miR-6882-5p, hsa-miR-6884-3p, hsa-miR-6885-3p, hsa-miR-6886-3p, hsa-miR-7159-5p, hsa-miR-7845-5p, hsa-miR-92a-3p, hsa-miR-92b-3p, hsa-miR-93-5p, hsa-miR-95-5p, hsa-miR-98-5p

microRNA set: positive regulation of N-terminal peptidyl-lysine acetylation (GO:2000761)
